Organism: Homo sapiens
Source: Probes & Drugs

Targets (4):
- MERTK (MER proto-oncogene, tyrosine kinase): biochemical pActivity 8.96
- AXL (AXL receptor tyrosine kinase): biochemical pActivity 7.85
- FLT3 (fms related receptor tyrosine kinase 3): biochemical pActivity 8.89
- TYRO3 (TYRO3 protein tyrosine kinase): biochemical pActivity 7.72

Compound: UNC2025
